Organism: Mus musculus
Source: MSigDB 2026.2.Mm, GO biological process

Members (1708):
a, A1bg, AA986860, Aanat, Abca2, Abca3, Abcc1, Abcc2, Abcc9, Abcg2, Abhd2, Abl1, Acaa1a, Acaca, Acap2, Acat1, Acbd7, Ace, Ache, Acod1, Acr, Acsbg1, Acsl1, Acta2, Actn2,
Actn4, Actr3, Acvr1, Acvr1b, Acvr1c, Acvr2a, Acvr2b, Acvrl1, Adam17, Adam9, Adamts12, Adamts3, Adamts7, Adamtsl2, Adcy6, Adcy8, Adgra2, Adgrg1, Adh1, Adipoq, Adipor1, Adipor2, Adissp, Adora2b, Adra1a,
Adra1b, Adra2a, Adrm1, Adtrp, Agl, Agrp, Agt, Agtr1a, Agtr1b, Agtr2, Agtrap, Agxt, Ahcyl1, Ahdc1, Ahr, Ahsg, Akap13, Akap8, Akr1c18, Akr1c20, Akr1c6, Akt1, Akt1s1, Akt2, Akt3,
Alad, Alas1, Aldh1a2, Aldh1a3, Aldh3a1, Aldob, Alpi, Alpl, Amhr2, Ang, Ang2, Ang4, Ang5, Ang6, Angpt1, Angpt2, Angptl3, Ankrd1, Ankrd13c, Ankrd26, Anxa1, Anxa5, Apaf1, Apc, Apln,
Apoc3, Apoe, Apol6, App, Appl1, Appl2, Aqp1, Ar, Arap1, Areg, Arf6, Arid4a, Arid4b, Arid5a, Ark2c, Arpc2, Arrb2, Arsa, Arsb, Arv1, Ascl1, Ash2l, Aspn, Ass1, Asxl1,
Atf2, Atf3, Atp1a1, Atp1a2, Atp1a3, Atp2a1, Atp2a2, Atp2b1, Atp2b4, Atp5f1a, Atp6v0a2, Atp6v0b, Atp6v0c, Atp6v0d1, Atp6v0e, Atp6v1a, Atp6v1c1, Atp6v1d, Atp6v1f, Atp6v1g1, Atp6v1h, Atp7a, Avp, Avpr1a, Avpr1b,
Avpr2, Axin1, Bace1, Bag4, Bambi, Bbs2, Bbs4, Bcar1, Bcar3, Bcas3, Bche, Bcl2, Bcl9l, Bdnf, Becn1, Bex1, Bglap, Bglap2, Bglap3, Bloc1s6, Blvra, Blvrb, Bmal1, Bmp10, Bmp2,
Bmp4, Bmp5, Bmp6, Bmp7, Bmp8a, Bmp8b, Bmper, Bmpr1a, Bmpr1b, Bmpr2, Bptf, Braf, Brca1, Brd8, Brms1, Brms1l, Bsg, Btg1, Btg2, C1qtnf12, C1qtnf9, C2cd5, Cacna2d3, Cacybp, Cad,
Cadm4, Calca, Calcoco1, Calcr, Calm1, Calm2, Calm3, Calr, Camk2a, Capn1, Capn10, Car2, Car3, Card9, Carm1, Cartpt, Cask, Casp3, Casp9, Casr, Cat, Cav1, Cav2, Cav3, Cbl,
Cblc, Cbr1, Cbr1b, Cbs, Ccbe1, Ccdc62, Ccdc92, Cckar, Ccl19, Ccl2, Ccl21a, Ccl21b, Ccl5, Ccn1, Ccn2, Ccn3, Ccna2, Ccnd1, Ccnd3, Ccr1, Ccr7, Cd101, Cd109, Cd24a, Cd2ap,
Cd36, Cd38, Cd44, Cd59a, Cd63, Cd68, Cd81, Cd9, Cdc5l, Cdc5lrt8, Cdc5lrt9, Cdc6, Cdcp1, Cdh13, Cdh3, Cdh5, Cdk12, Cdk2, Cdkn1c, Cdkn2b, Cdo1, Ceacam1, Ceacam2, Cela2a, Cep128,
Cep57, Cer1, Cers1, Ces1a, Ces1e, Ces1f, Cfl1, Cflar, Cga, Chrd, Chrdl1, Chrdl2, Chst11, Chuk, Churc1, Cib1, Cidea, Cilp, Cited1, Cited2, Cited4, Cldn1, Cldn18, Cldn4, Cldn5,
Clock, Cnmd, Cnot1, Cnot2, Cnot3, Cnot9, Cntnap2, Col1a1, Col1a2, Col2a1, Col3a1, Col4a2, Col6a1, Commd3, Comp, Comt, Coro1a, Coro1b, Cp, Cpe, Cpeb1, Cpeb2, Cpn1, Cpne3, Cps1,
Crb2, Creb1, Creb3l1, Crebbp, Crebrf, Crh, Crhbp, Crhr1, Crhr2, Crim1, Cripto, Crk, Crkl, Crls1, Cry1, Cry2, Csk, Csn1s1, Csnk1e, Csnk2b, Csrp3, Cst11, Cstf2, Ctbp2, Ctdspl2,
Ctnna1, Ctnnb1, Ctsb, Ctsd, Ctsh, Ctsl, Ctss, Cul3, Cul5, Cul7, Cuzd1, Cxcl13, Cxcl2, Cyba, Cybb, Cyc1, Cyfip1, Cyfip2, Cyp11a1, Cyp11b2, Cyp26a1, Cyp26b1, Cyp27b1, Cyp51, Cyp7b1,
Cytl1, Dab2, Dab2ip, Dag1, Dand5, Daxx, Dbn1, Dcn, Dcp1a, Ddit3, Ddit4, Ddr2, Ddrgk1, Ddx17, Ddx5, Dennd4c, Dhcr24, Dhh, Dhrs3, Dkk1, Dlg1, Dll1, Dll4, Dlx1, Dlx3,
Dlx5, Dmd, Dnaaf4, Dnai1, Dnaja1, Dnm2, Dnmt1, Dok5, Dsg4, Dstyk, Dtymk, Dusp1, Dusp22, Dusp3, Dusp6, Dync1li1, Dync1li2, E2f1, Echdc3, Ecsit, Edn1, Ednra, Ednrb, Eef1a1, Eef2,
Eef2k, Efna5, Egfr, Egr1, Egr2, Egr3, Ehd1, Ehd4, Eid2, Eif2b1, Eif2b2, Eif2b3, Eif2b4, Eif2b5, Eif4e, Eif4ebp1, Eif4ebp2, Eif6, Elapor2, Elk1, Emd, Eme1, Emilin1, Eng, Enpp1,
Ep300, Epb41l5, Epha2, Epha3, Epha5, Epha8, Ephx1, Epm2aip1, Epn2, Epo, Eprs1, Erbb2, Erbb4, Ereg, Erfe, Ern1, Ero1a, Erp29, Errfi1, Esr1, Esr2, Esrra, Esrrb, Esrrg, Etnppl,
Etv2, Ext1, Ext2, Ezh2, F7, Fabp3, Fam107a, Fam114a1, Fam20c, Fam222a, Fam3a, Fam83g, Fam89b, Fas, Fasl, Fat4, Fbh1, Fbn1, Fbn2, Fbp1, Fbxl15, Fbxo32, Fbxw8, Fcer1g, Fer,
Fermt1, Fermt2, Fez1, Ffar3, Fgb, Fgf1, Fgf10, Fgf15, Fgf16, Fgf17, Fgf18, Fgf2, Fgf20, Fgf21, Fgf22, Fgf23, Fgf3, Fgf4, Fgf5, Fgf6, Fgf7, Fgf8, Fgf9, Fgfbp1, Fgfbp3,
Fgfr1, Fgfr2, Fgfr3, Fgfr4, Fgfrl1, Fhl2, Fkbp4, Fkbp8, Fkrp, Flcn, Flrt1, Flrt2, Flrt3, Flt1, Flt4, Fndc4, Folr1, Fos, Fosb, Fosl2, Foxa1, Foxc1, Foxc2, Foxd1, Foxe1,
Foxh1, Foxo1, Foxo3, Foxo4, Foxp1, Frs2, Frs3, Fshb, Fshr, Fst, Fstl3, Furin, Fut7, Fut8, Fyn, Fzd1, Fzd4, G6pc1, Gab1, Gabrb1, Galp, Garem1, Gas1, Gas6, Gata1,
Gata3, Gata4, Gata5, Gata6, Gatm, Gba1, Gcg, Gcgr, Gck, Gclc, Gclm, Gcnt2, Gdf10, Gdf11, Gdf15, Gdf2, Gdf3, Gdf5, Gdf6, Gdf7, Gdnf, Gfra1, Ggh, Gh, Ghr,
Ghrhr, Ghrl, Ghsr, Gipc1, Git1, Gkap1, Gkn2, Glb1, Glg1, Gli3, Glp1r, Glp2r, Gm1110, Gm11967, Gm42742, Gnai1, Gnaq, Gnas, Gnrh1, Gnrhr, Got1, Gpam, Gpc1, Gpc3, Gper1,
Gphb5, Gpi1, Gpld1, Gpr150, Gpr155, Gpr173, Gpr21, Gpr22, Gpr82, Gpr83, Gprin3, Gpx1, Grb10, Grb14, Grb2, Greb1l, Grem1, Grem2, Gria1, Gria2, Grip1, Grk2, Gsk3a, Gsk3b, Gstm5,
Gstp1, Gusb, Hadh, Hadha, Hap1, Has1, Has2, Hcls1, Hcn2, Hcrtr1, Hcrtr2, Hdac1, Hdac2, Hdac6, Hdac8, Hdac9, Hes1, Hes5, Heyl, Hfe, Hgf, Hgs, Hhex, Hhip, Hif1a,
Hif1an, Hipk2, Hivep1, Hjv, Hmga1, Hmga2, Hmgb1, Hmgb2, Hmgcs1, Hmgcs2, Hmox1, Hnmt, Hnrnpu, Hoxa10, Hoxa11, Hoxa13, Hpgd, Hpn, Hras, Hrg, Hsd11b2, Hsf1, Hsp90aa1, Hsp90ab1, Hsp90b1,
Hspa12b, Hspa1a, Hspa5, Hspa8, Hspa9, Hspb1, Hspd1, Htr7, Htra1, Htra2, Htra3, Hyal1, Hyal2, Ibsp, Id1, Ide, Idh1, Ier2, Ifnb1, Ift80, Igf1, Igf1r, Igf2, Igfbp1, Igfbp2,
Igfbp5, Ikbkb, Il10, Il12a, Il12b, Il13, Il13ra2, Il17a, Il17f, Il17rd, Il18, Il1b, Il1rn, Il23r, Il3, Il4, Il6, Ilk, Ing1, Ing2, Inhba, Inhbb, Inpp5k, Inppl1, Ins1,
Ins2, Insig1, Insig2, Insr, Insrr, Ints9, Iqgap1, Ireb2, Irf1, Irf3, Irs1, Irs2, Irs3, Irs4, Isl1, Itga2, Itga3, Itga5, Itga8, Itgb1, Itgb1bp1, Itgb2, Itgb3, Itgb5, Itgb6,
Itgb8, Jak1, Jak2, Jak3, Jcad, Jmjd8, Josd2, Jun, Junb, Jund, Kank1, Kank2, Kat2b, Kbtbd2, Kcnc1, Kcnd3, Kcnj8, Kcnma1, Kcnq1, Kcp, Kdm3a, Kdm4c, Kdm5b, Kdm5d, Kdm6a,
Kdr, Khk, Kidins220, Kif16b, Kl, Klb, Klf11, Klf15, Klf2, Klf3, Klf4, Klf5, Klf9, Kmt2a, Kmt2d, Kmt2e, Knstrn, Krt19, Lancl2, Lats1, Lats2, Lbh, Lcat, Lcn2, Lcn8,
Ldlr, Ldlrad4, Lef1, Lefty1, Lefty2, Lemd3, Lep, Lepr, Leprot, Lgals9, Lgmn, Lhcgr, Lhx1, Lmbrd1, Lmo3, Lmtk2, Lncbate10, Lnpep, Lonp1, Lox, Lpin1, Lpin2, Lpin3, Lpl, Lrg1,
Lrit3, Lrp1, Lrp2, Lrp5, Lrrc25, Lrrc32, Lta4h, Ltbp1, Ltbp3, Ltbp4, Lum, Lyn, Magi2, Maob, Map1b, Map2k1, Map2k3, Map2k5, Map3k1, Map3k7, Mapk1, Mapk14, Mapk3, Mapk7, Mapkap1,
Mapkapk2, Marcks, Mars1, Mas1, Mb, Mbd5, Mbp, Mc4r, Mcm7, Mdk, Mdm2, Me1, Meak7, Med1, Mef2c, Megf8, Meis2, Men1, Mettl21c, Mfn2, Mgarp, Mia3, Micall1, Mir103-1, Mir103-2,
Mir122, Mir125a, Mir125b-1, Mir126a, Mir138-1, Mir138-2, Mir142, Mir143, Mir145a, Mir145b, Mir146, Mir147, Mir148a, Mir155, Mir16-1, Mir18, Mir181d, Mir192, Mir195a, Mir206, Mir207, Mir210, Mir219a-1, Mir219a-2, Mir21a,
Mir223, Mir23a, Mir26b, Mir297-1, Mir3065, Mir329, Mir338, Mir423, Mir451a, Mir466, Mir466b-1, Mir466b-2, Mir466b-3, Mir466b-8, Mir466c-1, Mir466e, Mir466p, Mir486, Mir493, Mir494, Mir574, Mir672, Mir675, Mir708, Mirlet7a-1,
Mirlet7b, Mirlet7d, Mirlet7e, Mirlet7f-1, Mirlet7f-2, Mkks, Mme, Mmp13, Mmp14, Mmp19, Mmp2, Mmrn2, Mn1, Mrgprh, Msi1, Mstn, Msx1, Msx2, mt-Cytb, mt-Nd3, Mt3, Mtcl2, Mtmr4, Mtor, Mtss2,
Mup1, Mup11, Mup2, Mup3, Mup4, Mup5, Mus81, Myd88, Mylip, Myo1c, Myo5a, Myocd, Myod1, Myof, Myog, Mzb1, Naip1, Naip2, Naip6, Nanog, Nbl1, Ncf2, Nck1, Ncl, Ncoa1,
Ncoa2, Ncoa3, Ncoa4, Ncoa5, Ncor1, Ncor2, Ndel1, Ndn, Ndnf, Ndp, Ndst1, Nedd4, Nefl, Neo1, Nepn, Neurod1, Nfe2l2, Nfia, Nfix, Nfkb1, Nfkbiz, Ngf, Ngfr, Ngly1, Nkx2-1,
Nkx3-1, Nkx6-1, Nlk, Nodal, Nog, Nono, Nos1, Nos2, Nos3, Notch1, Notch2, Npas4, Npc1, Npffr1, Npffr2, Npnt, Nppa, Npr2, Nptn, Nr0b1, Nr1d1, Nr1d2, Nr1h2, Nr1h3, Nr1h4,
Nr2c1, Nr2f2, Nr3c1, Nr3c2, Nr4a1, Nr4a2, Nr4a3, Nr5a1, Nr5a2, Nrep, Nrp1, Nrp2, Nrros, Nrxn1, Nsmf, Ntf3, Ntf5, Ntrk1, Ntrk2, Ntrk3, Nucb2, Nucks1, Nudc, Numa1, Nus1,
Obp2a, Ocstamp, Ogt, Onecut1, Onecut2, Opa1, Oprd1, Oprk1, Or51e2, Osbpl8, Ostn, Otc, Otop1, Ovol2, Oxct1, Oxt, Oxtr, P2ry1, P2ry4, P2ry6, Padi2, Pak1, Pak2, Pals1, Pappa,
Paqr7, Paqr8, Park7, Parp1, Pax8, Pax9, Pbld1, Pbld2, Pck1, Pck2, Pcna, Pcsk9, Pdcd4, Pdcd5, Pdcd6, Pdcd7, Pde3a, Pde3b, Pde4d, Pde8a, Pdgfb, Pdgfd, Pdgfra, Pdgfrb, Pdgfrl,
Pdk2, Pdk4, Pdpk1, Pdx1, Peg10, Pelo, Pelp1, Penk, Per1, Pf4, Pgf, Pgr, Phb1, Phb2, Phex, Phip, Phox2b, Pias2, Pid1, Pik3ca, Pik3cb, Pik3cd, Pik3r1, Pik3r2, Pik3r3,
Pim1, Pin1, Pin1rt1, Pip4k2a, Pip4k2b, Pip4k2c, Pitx3, Pkd1l1, Pkd2, Pklr, Pkm, Plcb1, Plcd1, Plcg1, Pld1, Pld2, Plk5, Pln, Pmepa1, Pml, Pnpt1, Pomc, Por, Postn, Pou4f2,
Ppara, Ppard, Pparg, Ppargc1a, Ppargc1b, Ppm1a, Ppp1r8, Ppp1r9b, Ppp2r5b, Ppp2r5d, Ppp3ca, Ppp5c, Prcp, Prdm14, Prdm16, Prkaa1, Prkaa2, Prkaca, Prkar1a, Prkca, Prkcb, Prkcd, Prkce, Prkcg, Prkci,
Prkcq, Prkcz, Prkd1, Prkd2, Prkdc, Prkn, Prl, Prlh, Prlr, Prmt1, Prmt2, Prmt5, Prokr1, Prokr2, Prox1, Psmc3ip, Pten, Ptf1a, Ptgdr, Ptgds, Ptger1, Ptger2, Ptger3, Ptger4, Ptges3,
Ptgfr, Pth, Ptk2, Ptp4a3, Ptpn1, Ptpn11, Ptpn12, Ptpn2, Ptpra, Ptpre, Ptprf, Ptprj, Ptprk, Ptpru, Pxn, Qrfpr, Qrfprl, Rab10, Rab13, Rab14, Rab31, Rab35, Rab8a, Rac1, Rack1,
Raf1, Ramp1, Ramp2, Ramp3, Rangap1, Rap1a, Rap1gap, Rap1gds1, Rapgef1, Rapgef2, Rara, Rarb, Rarg, Rarres2, Rasa1, Rasl11b, Rb1, Rbbp4, Rbbp5, Rbbp7, Rbfox2, Rbm14, Rbm4, Rbp4, Rbpj,
Rbpms2, Rbx1, Rcan1, Rdx, Reg1, Reg2, Reg3a, Reg3b, Reg3g, Rela, Ren1, Rerg, Rest, Retn, Rgcc, Rgma, Rgmb, Rhoa, Rhod, Rhoq, Ripk1, Rnf111, Rnf14, Rnf6, Rnf7,
Robo1, Rock1, Rock2, Ror2, Rpe65, Rpl27, Rpl32, Rps6, Rps6kb1, Rps6kb2, Runx1, Runx2, Runx3, Rwdd1, Rxfp1, Rxfp2, Rxra, Rxrb, Rxrg, Ryr1, S100b, Safb, Safb2, Sap130, Sap30,
Sap30l, Scap, Scgb1a1, Scgb2a2, Scly, Scn11a, Scnn1a, Scnn1b, Scnn1g, Sco1, Scube1, Scube2, Scube3, Scx, Sdcbp, Selenon, Sema6a, Serpina11, Serpina12, Serpina1a, Serpina1b, Serpina1c, Serpina1d, Serpina1e, Serpina3c,
Serpina3f, Serpina3g, Serpina3i, Serpina3k, Serpina3m, Serpina3n, Serpina7, Serpinb9d, Serpinb9e, Serpinb9g, Serpinb9h, Serpine1, Serpinf1, Sesn2, Sesn3, Sfr1, Sfrp1, Sfrp2, Sfrp4, Sgcb, Sgk1, Sh2b2, Sh3gl2, Sh3glb1, Shc1,
Shcbp1, Shisa2, Shoc2, Shq1, Sik2, Sin3a, Sinhcaf, Sirt1, Sirt6, Ski, Skil, Skor1, Skor2, Skp2, Slc12a3, Slc24a4, Slc25a33, Slc26a5, Slc26a6, Slc27a1, Slc27a4, Slc2a1, Slc2a10, Slc2a4, Slc2a8,
Slc30a10, Slc34a2, Slc39a14, Slc39a5, Slc4a7, Slc6a3, Slc9a1, Slc9a6, Slco1b2, Slit2, Slit3, Slx4, Smad1, Smad2, Smad3, Smad4, Smad5, Smad6, Smad7, Smad9, Smarca4, Smarcc1, Smc1a, Smoc2, Smpd3,
Smurf1, Smurf2, Smyd3, Snai2, Snrnp70, Snw1, Snx1, Snx25, Snx5, Snx6, Socs1, Socs2, Socs3, Socs5, Socs7, Sorbs1, Sord, Sorl1, Sort1, Sos1, Sos2, Sost, Sostdc1, Sox10, Sox11,
Sox2, Sox30, Sox5, Sox6, Sox9, Sp1, Sparc, Spart, Spg21, Sphk1, Spi1, Spint1, Spon2, Spp1, Spred1, Spred2, Spred3, Spry1, Spry2, Spry4, Srarp, Src, Srd5a2, Srebf1, Srebf2,
Srf, Srsf3, Srsf5, Srsf6, Sst, Sstr1, Sstr2, Sstr3, Sstr4, Sstr5, Star, Stat1, Stat2, Stat3, Stat4, Stat5a, Stat5b, Stat6, Stc1, Stc2, Steap2, Stk11, Stk16, Stk39, Stmn2,
Strap, Strn3, Sts, Stub1, Stxbp3, Stxbp4, Suds3, Sulf1, Sulf2, Sult1a1, Sva, Syap1, Syk, Tab1, Tac1, Tacr1, Taf7, Tat, Tbc1d4, Tbc1d7, Tbl1x, Tbx1, Tbx2, Tbx20, Tbx21,
Tcf12, Tcf21, Tcf4, Tcf7l2, Tdo2, Tek, Tet1, Tfap2b, Tfpi, Tg, Tgfb1, Tgfb1i1, Tgfb2, Tgfb3, Tgfbr1, Tgfbr2, Tgfbr3, Tgfbr3l, Tgif1, Th, Thap11, Thbs1, Thra, Thrb, Ticam1,
Tigar, Timp1, Timp2, Timp3, Timp4, Tlr4, Tlr6, Tmem100, Tmem107, Tmem108, Tmem119, Tmem204, Tmem53, Tmf1, Tmprss6, Tnf, Tnfaip6, Tnfrsf11a, Tnfsf4, Tnrc6c, Tns2, Tob1, Tomm70a, Top1, Tpr,
Trarg1, Trem2, Trerf1, Trh, Trib3, Trim24, Trim25, Trim33, Trim63, Trim68, Trim71, Trim72, Trip4, Trp53, Trp63, Trpv4, Tsc1, Tsc2, Tsc22d1, Tshr, Tspan32, Tspo, Twf2, Twsg1, Txnip,
Tyk2, Uba5, Ube2i, Ube2l3, Ube2o, Ube3a, Ubr5, Uchl3, Ucn, Ucn2, Ucn3, Ucp1, Ucp2, Ucp3, Ufl1, Ufm1, Ufsp2, Ugcg, Ugt1a1, Ugt1a2, Ugt1a6a, Ugt1a6b, Ugt1a7c, Ugt1a8, Ugt1a9,
Ulk1, Umodl1, Uprt, Uqcrfs1, Uri1, Usf1, Uso1, Usp15, Usp26, Usp8, Usp9x, Vamp2, Vasn, Vdr, Vegfa, Vegfb, Vegfc, Vegfd, Veph1, Vgf, Vil1, Vps11, Vps13c, Vps18, Vps54,
Vsir, Vstm2a, Vtn, Vwa2, Vwc2, Vwc2l, Wasf1, Wbp2, Wdtc1, Wfikkn1, Wfikkn2, Wnk4, Wnt1, Wnt10a, Wnt10b, Wnt2, Wnt3a, Wnt4, Wnt5a, Wnt7a, Wt1, Wwox, Xbp1, Xcl1, Yap1,
Yes1, Ywhag, Ywhah, Yy1, Zbed3, Zbtb7a, Zbtb7b, Zcchc12, Zdhhc17, Zdhhc7, Zeb1, Zeb2, Zfhx3, Zfp106, Zfp128, Zfp36, Zfp366, Zfp36l1, Zfp36l2, Zfp423, Zfp451, Zfp536, Zfp592, Zfp703, Zfp747,
Zfp747l1, Zfp764, Zfyve27, Zfyve9, Zmiz1, Zmpste24, Zpr1, Zyx

Gene set: GOBP_RESPONSE_TO_ENDOGENOUS_STIMULUS
response to endogenous stimulus
Exact source: GO:0009719
